Organism: Xenopus laevis
Source: Alliance of Genome Resources disease annotations
Evidence codes: IEA electronic annotation

Associated genes (2):
- snca.L (synuclein alpha L homeolog): implicated via orthology, IEA based on SNCA (Hsa)
- snca.S (synuclein alpha S homeolog): implicated via orthology, IEA based on SNCA (Hsa)

Disease: Parkinson's disease 4
A late onset Parkinson disease that has material basis in heterozygous triplication of the SNCA gene, which encodes alpha-synuclein, on chromosome 4q22.
Identifier: DOID:0060895
Synonyms: autosomal dominant Lewy body Parkinson's disease 4; autosomal dominant Lewy body Parkinson disease 4; autosomal dominant Parkinson's disease 4; autosomal dominant Parkinson disease 4; PARK4
Parent terms: is a autosomal dominant disease; is a late onset Parkinson's disease; is a Lewy body dementia
